uraturia
Mus musculus, Mouse Genome Informatics, Mammalian Phenotype annotations of single-gene genotypes

passage of an increased amount of any salt or ester of uric acid (urate) in the urine

Identifier: MP:0011537
Synonyms: increased urine urate level
Parent terms: is a increased urine uric acid level

Genes whose perturbation gives this phenotype (2):
- Slc22a12 (solute carrier family 22 (organic anion/cation transporter), member 12): Slc22a12<tm1Dgen>/Slc22a12<tm1Dgen> PMID:18270321
- Slc2a9 (solute carrier family 2 (facilitated glucose transporter), member 9): Slc2a9<tm1.2Thor>/Slc2a9<tm1.2Thor> PMID:19706426
